microRNA set: ENPP5
Species: Homo sapiens
Database: miEAA, miRTarBase mature

microRNAs (113):
hsa-miR-7162-5p, hsa-miR-1260b, hsa-miR-519a-3p, hsa-miR-548h-5p, hsa-miR-548d-5p, hsa-miR-548j-5p, hsa-miR-526b-3p, hsa-miR-4306, hsa-miR-8082, hsa-miR-188-3p, hsa-miR-6881-3p, hsa-miR-4768-3p, hsa-miR-130a-3p, hsa-miR-3127-5p, hsa-miR-518a-5p, hsa-miR-93-5p, hsa-miR-660-5p, hsa-miR-548as-5p, hsa-miR-3158-3p, hsa-miR-4671-3p, hsa-miR-548av-3p, hsa-miR-4644, hsa-miR-30a-3p, hsa-miR-548ak, hsa-miR-548ah-5p,
hsa-miR-548ai, hsa-miR-17-5p, hsa-miR-130b-3p, hsa-miR-607, hsa-miR-509-3-5p, hsa-miR-519b-3p, hsa-miR-4295, hsa-miR-5003-3p, hsa-miR-527, hsa-miR-19b-3p, hsa-miR-130b-5p, hsa-miR-191-3p, hsa-miR-5011-5p, hsa-miR-142-5p, hsa-miR-4433a-3p, hsa-miR-548ba, hsa-miR-4639-5p, hsa-miR-548aq-5p, hsa-miR-539-5p, hsa-miR-877-3p, hsa-miR-6832-3p, hsa-miR-3666, hsa-miR-30d-3p, hsa-miR-185-5p, hsa-miR-20a-5p,
hsa-miR-548b-5p, hsa-miR-548ag, hsa-miR-301b-3p, hsa-miR-548i, hsa-miR-6780a-3p, hsa-miR-548k, hsa-miR-376c-3p, hsa-miR-7111-3p, hsa-miR-19a-3p, hsa-miR-3156-3p, hsa-miR-548w, hsa-miR-106a-5p, hsa-miR-548ab, hsa-miR-4418, hsa-miR-8054, hsa-miR-548av-5p, hsa-miR-548c-5p, hsa-miR-301a-3p, hsa-miR-454-3p, hsa-miR-548o-5p, hsa-miR-1238-3p, hsa-miR-3134, hsa-miR-3671, hsa-miR-516b-3p, hsa-miR-20b-5p,
hsa-miR-548ap-5p, hsa-miR-519d-3p, hsa-miR-5591-3p, hsa-miR-106b-5p, hsa-miR-4686, hsa-miR-30e-3p, hsa-miR-670-3p, hsa-miR-519c-3p, hsa-miR-548ay-5p, hsa-miR-1224-3p, hsa-miR-1205, hsa-miR-548y, hsa-miR-5590-3p, hsa-miR-548ar-5p, hsa-miR-1260a, hsa-miR-3609, hsa-miR-495-5p, hsa-miR-548ad-5p, hsa-miR-548am-5p, hsa-miR-570-5p, hsa-miR-548bb-5p, hsa-miR-548ae-5p, hsa-miR-657, hsa-miR-3124-3p, hsa-miR-548a-5p,
hsa-miR-516a-3p, hsa-miR-4796-3p, hsa-miR-4446-5p, hsa-miR-1277-5p, hsa-miR-548au-5p, hsa-miR-509-5p, hsa-miR-548l, hsa-miR-1253, hsa-miR-3918, hsa-miR-323a-3p, hsa-miR-4534, hsa-miR-559, hsa-miR-3665
